Organism: Homo sapiens
Source: Harmonizome dataset COMPARTMENTS Text-mining Protein Localization Evidence Scores
Set type: cellular component
Association: protein-cellular component associations from automated text-mining of biomedical literature
Measurement: association by text-mining

Genes (62):
MYO1E, MYO1C, ATP12A, ATP4A, MRPL58, DNAH8, VMP1, CALM3, CALM2, CALM1, ABR, MAN2B1, MYO1A, RAB11A, LYST, WDR11, SNAP91, RHAG, ARHGAP18, STARD13, MYO1B, PIGY, YKT6, SRGAP3, SLC11A1,
FDFT1, DENND2B, EXOC3, GDI1, NCBP1, AVP, DOCK2, SLC11A2, DOCK5, TNFRSF21, ARHGAP1, RAB32, WDFY2, RAB8A, RECK, HIP1R, GDI2, HLA-DRB4, VTI1B, SLC34A1, PROK2, USE1, TMEM11, USP9X, SLC25A20,
BBS2, MALT1, FRY, VAMP1, CLN3, HLA-C, SYCP3, ATP6V0A1, MRAP, ARHGDIA, NSF, ATP11A

Set: contractile vacuole
A specialized vacuole of eukaryotic cells, especially Protozoa, that fills with water from the cytoplasm and then discharges this externally by the opening of contractile vacuole pores. Its function is probably osmoregulatory. (Gene Ontology, GO_0000331)
